ZNF547 (zinc finger protein 547)
Homo sapiens, ChEA3 tissue library, urinary

Content: genes co-expressed with the factor in samples of this tissue

Co-expressed genes (300):
ZSCAN9, VN1R1, VCPKMT, ABCA11P, ATPSCKMT, METAP1D, ZNF416, ZNF749, ZNF222, GNRH1, ERCC3, AC093838.4, C1orf52, CHRNA10, EMC1, NBPF8, ZNF304, ZNF286A, ZNF35, DRC2, H2BW2, NPIPA7, E2F6, ZNF530, DYNLT2,
RRP15, RAD1, ZNF551, SLC25A14, KRR1, PGM3, RBM45, MPP3, GNPDA2, TMEM237, HNRNPCP1, CRYGS, ZNF121, TRIM60P18, SELENOI, SPATA31H1, ATAT1, USPL1, CBX8, ORMDL1, AC068134.10, LL0XNC01-240C2.1, RP1-177A13.1, ZNF239, ZNF502,
SLC35G2, ZNF461, RP11-697E2.9, FLVCR1, SUPT7L, C19orf18, CTD-2583A14.11, FASTKD2, DUSP12, GNB3, GBA1LP, OTUD3, DDX31, TRIM45, ZNF266, CCDC39, TDG, PTRH2, TAS2R5, ZNF155, TRMT13, FBXO45, RP4-730K3.3, FAIM, PRELID3A,
TEFM, ZNF317, WDCP, C10orf88, PSMD12, WRAP73, C1orf216, DDX52, AK3P3, GPATCH11, ELOA, KCNMB3, DNAJC9, EXOSC10, TSLIG2, RRM2, CLHC1, SIX4, PGBD1, NIFK, RPL23AP7, PHF13, C1orf174, SENP5, FASTKD3,
SERTAD4, ST6GALNAC4P1, ZNF112, CENPL, SIKE1, WDR75, MRPS30, FBXO28, GRSF1, ZNF202, TAF1A, ZNF565, COIL, RP11-561B11.2, PIGM, ZNF473, PRPF40A, SYNCRIP, POLR3F, TIFA, EXOC8, THUMPD2, FAM133B, WDR5B, CPAP,
ODR4, SENP3-EIF4A1, ZNF8-ERVK3-1, TRMT10A, TBL2, TOR1B, MSTO2P, ZSCAN20, TAF11, CLCC1, GS1-393G12.13, MPHOSPH10, TARBP1, CENPO, CDCA3, TLCD3A, AC011290.5, TRIM27, NPIPP1, SLC30A6, RPE, ZNHIT6, ORC2, CCT6A3P, FCF1P2,
GDNF, WARS2, TTF1, RBMX2, FIGNL1, GTF3C3, NSUN2, ZBTB49, SPRTN, NUP58, TRIT1, ZNF518B, RPS15AP6, GORAB, MCUB, MIS12, ASTE1, RP11-133N21.7, TSR1, RAE1, SPACDR, UTP23, LRIF1, WBP1LP2, KCNAB3,
FOXD4L1, ZNF614, IL12A, SUV39H2, CCDC18, PIGF, MLF1, UHRF1, TMEM44, ZSCAN16, ZMYM1, FAM156B, TRMT5, ABITRAM, LSG1, ERGIC2, NOP2, GLRB, ZNF45, DDX20, ALG6, RP11-347C12.1, CCDC138, MAGED4B, AC026248.1,
HNRNPR, DDX55, TIGAR, DIMT1, CARS2, CCSAP, POLR1F, UTP25, PAQR3, ZNF197, ITGB3BP, INTS7, DSN1, ZNF146, BRIX1, AGGF1P1, ZNF443, AC069282.6, IGLV5-52, CTC-281F24.5, BBS7, EMC8, LDAH, ZNF71, CNOT9,
WDR43, CKAP4, ZNF2, SLC67A2, ZNF260, RP4-635E18.9, PRPF38B, DDX56, DPYSL4, RP11-49C9.2, SHLD3, MRTO4, NR2C1, FKBP14, ZNF180, RP11-577H5.1, RP9P, GXYLT1, BTN2A1, ZKSCAN5, CCDC14, CDC16, AC024937.6, FKBP10, STIL,
RPS20P33, UBE2FP3, PIGW, CTC-359D24.3, RBBP6, VN1R107P, HAT1, ERI2, NOC3L, SRSF11, AC097359.2, CEP57L1, GUF1, XXYLT1, RINT1, ASNSD1, CHML, ZNF138, GLMN, HNRNPA1P59, YY2, DHX57, SASS6, MRPS21P7, MSH6,
ZNF343, RP11-141C7.3, ZNF543, SHCBP1, ZNF326, ZNF84, VKORC1L1, PLK4, PSMD14, AC004893.10, CH17-5A7.1, AGER, FASTKD1, HSD17B7, ELOVL3, TTC27, AC005517.3, NUP85, TXNDC12, ELOVL6, RP4-669L17.8, CCNE2, ZNF30, ZNF548, GEN1
